Organism: Schizosaccharomyces pombe
Source: Gene Ontology annotations
Aspect: molecular function
Evidence codes: EXP inferred from experiment; IBA biological aspect of ancestor; IDA direct assay; IEA electronic annotation; ISS sequence or structural similarity

Genes annotated directly (6):
- hsp3101 (glyoxylase III Hsp3101): enables, IDA PMID:24758716; IEA; IBA
- hsp3105 (ThiJ domain protein, glyoxylase III): enables, IEA; ISS; IBA
- hsp3103 (ThiJ domain protein, glyoxylase III): enables, IEA; ISS; IBA
- sdj1 (glyoxylase III Sdj1): enables, EXP PMID:24302734; IDA PMID:24758716; IEA; IBA
- hsp3104 (ThiJ domain protein, glyoxylase III): enables, IEA; ISS; IBA
- hsp3102 (glyoxylase III Hsp3102): enables, IDA PMID:24758716; IEA; IBA

GO term: glyoxalase III activity
Catalysis of the reaction: methylglyoxal + H2O = D-lactate.
Identifier: GO:0019172
Synonyms: (R)-lactate hydro-lyase; D-lactate dehydratase
Parent terms: is a hydro-lyase activity
